Organism: Homo sapiens
Source: miEAA, GO Annotations indirect mature

microRNAs (59):
- hsa-miR-5688
- hsa-miR-4680-3p
- hsa-miR-6867-5p
- hsa-miR-3065-5p
- hsa-miR-16-5p
- hsa-miR-367-3p
- hsa-miR-6876-5p
- hsa-miR-148b-3p
- hsa-miR-5583-3p
- hsa-miR-1909-3p
- hsa-miR-4427
- hsa-miR-4764-3p
- hsa-miR-511-3p
- hsa-miR-363-3p
- hsa-miR-320a-3p
- hsa-miR-6750-3p
- hsa-miR-3614-5p
- hsa-miR-567
- hsa-miR-32-5p
- hsa-miR-6132
- hsa-miR-4476
- hsa-miR-5579-5p
- hsa-miR-9-5p
- hsa-miR-1257
- hsa-miR-5011-5p
- hsa-miR-6500-3p
- hsa-let-7b-5p
- hsa-miR-6836-5p
- hsa-miR-6722-3p
- hsa-miR-3924
- hsa-miR-122-5p
- hsa-miR-1277-5p
- hsa-miR-6511b-5p
- hsa-miR-3680-5p
- hsa-miR-335-5p
- hsa-miR-7-1-3p
- hsa-miR-4533
- hsa-miR-3529-3p
- hsa-miR-223-5p
- hsa-miR-190a-3p
- hsa-miR-92b-3p
- hsa-miR-5580-3p
- hsa-miR-7-2-3p
- hsa-miR-92a-3p
- hsa-miR-4635
- hsa-miR-493-5p
- hsa-miR-30a-5p
- hsa-miR-25-3p
- hsa-miR-570-3p
- hsa-miR-4517
- hsa-miR-5187-3p
- hsa-miR-495-3p
- hsa-miR-297
- hsa-miR-183-3p
- hsa-miR-137-3p
- hsa-miR-622
- hsa-miR-6811-5p
- hsa-miR-9500
- hsa-miR-4501

microRNA set: copper-dependent protein binding (GO:0032767)
